Gene set: PIP(16:0/20:4(8Z,11Z,14Z,17Z))
Species: Homo sapiens
Database: Harmonizome dataset HMDB Metabolites of Enzymes
Link: http://www.hmdb.ca/metabolites/HMDB09932
Set type: metabolite
Association: protein-metabolite associations by manual literature curation
Measurement: association by literature curation

Genes (80):
ASAP1, ATP8B4, PIP4P1, PTEN, ATP8B1, PLSCR4, PLCD3, PLCG2, PIGN, PLA1A, PLCH1, PLCH2, PLEKHA8, PIP4P2, PLSCR3, ATP11A, PLCD4, PREX1, PLCD1, PITPNA, PIK3CD, TPTE2, PIK3C3, ATP8A1, PLSCR5,
INPPL1, PIGV, PIGH, PIGA, PIGY, PITPNC1, PIGZ, PIGF, ATP8A2, PIK3CA, PITPNB, PIGW, ATP11B, PIK3CB, ATP9A, PIGS, PLCXD2, PIGC, PITPNM3, PIGL, PTDSS2, PIGB, PLSCR2, PLCB1, PIGM,
ACAP1, PLCZ1, ATP10B, INPP5D, ATP8B2, PLCG1, PTDSS1, PIGU, PLCB3, PLCB2, PLCXD1, PIGG, PISD, ATP8B3, PLSCR1, PITPNM1, PITPNM2, PIGQ, PIGT, PIGX, PLCXD3, PIK3CG, ATP10A, PLTP, PLCB4,
PLCE1, ATP10D, PIGO, CAVIN2, ATP11C
